Organism: Nakaseomyces glabratus CBS 138
Source: Gene Ontology annotations
Aspect: cellular component
Evidence codes: IEA electronic annotation

Genes annotated directly (1):
- SMD2 (mRNA splicing protein SMD2): part of, IEA

GO term: U1 snRNP
A ribonucleoprotein complex that contains small nuclear RNA U1, a heptameric ring of Sm proteins, as well as several proteins that are unique to the U1 snRNP, most of which remain associated with the U1 snRNA both while the U1 snRNP is free or assembled into a series of spliceosomal complexes.
Identifier: GO:0005685
Synonyms: snRNP U1
Parent terms: is a spliceosomal snRNP complex
